Organism: Arabidopsis thaliana
Source: miEAA, miRBase Seed family mature

microRNAs (3):
ath-miR405a, ath-miR405b, ath-miR405d

microRNA set: UGAGUUG
